Compound: L-701,324
Species: Homo sapiens
Database: DSigDB
Evidence: ChEMBL activity

Targets (2):
- CYP2D6 (cytochrome P450 family 2 subfamily D member 6 (gene/pseudogene)): Potency 6309.6 nM; AC50 6309.57 nM
- HSD17B10 (hydroxysteroid 17-beta dehydrogenase 10): Potency 31622.8 nM
